# superoxide-generating NADPH oxidase activator activity

Organism: Homo sapiens
Source: Gene Ontology annotations
Aspect: molecular function
Evidence codes: IBA biological aspect of ancestor; IDA direct assay; IEA electronic annotation; IMP mutant phenotype; TAS traceable author statement

Binds to and increases the activity of the enzyme superoxide-generating NADPH oxidase.

Genes annotated directly (11):
- AGT (angiotensinogen): enables, TAS (occurs in heart) PMID:19193863
- NCF1 (neutrophil cytosolic factor 1): enables, IEA; IBA
- NCF1B (neutrophil cytosolic factor 1B (pseudogene)): enables, IEA; IBA
- NCF1C (neutrophil cytosolic factor 1C (pseudogene)): enables, IEA; IBA
- NCF2 (neutrophil cytosolic factor 2): enables, IMP (occurs in cytosol; part of neutrophil) PMID:8280052; IEA; IBA
- NCF4 (neutrophil cytosolic factor 4): enables, IMP PMID:8280052; IMP (occurs in cytosol; part of neutrophil) PMID:8280052; IEA; IBA
- NOXA1 (NADPH oxidase activator 1): enables, IMP PMID:16636067; IDA PMID:20609497; IBA; IEA
- NOXO1 (NADPH oxidase organizer 1): enables, TAS PMID:16636067; IBA; IEA
- PDGFB (platelet derived growth factor subunit B): enables, IDA PMID:17942966
- SH3PXD2A (SH3 and PX domains 2A): enables, IBA
- SH3PXD2B (SH3 and PX domains 2B): enables, IBA

Identifier: GO:0016176
Parent terms: is a enzyme activator activity
